CDK3 (cyclin dependent kinase 3)
Homo sapiens, PTMsigDB

Category: kinase substrate sites curated by PhosphoSitePlus

Substrates and sites (10):
- ATF1 (activating transcription factor 1): S63
- CABLES1 (Cdk5 and Abl enzyme substrate 1): S313
- ESR1 (estrogen receptor 1): S104; S118; S106
- JUN (Jun proto-oncogene, AP-1 transcription factor subunit): S73; S63
- LIN9 (lin-9 DREAM MuvB core complex component): T96
- MECOM (MDS1 and EVI1 complex locus): S436
- NFATC4 (nuclear factor of activated T cells 4): S259
- NOTCH1 (notch receptor 1): S2513; T2511; S2516
- RB1 (RB transcriptional corepressor 1): S807; S811
- TFCP2 (transcription factor CP2): S309
